Gene list: Cholestatic Pruritus
Species: Homo sapiens
Database: Harmonizome dataset DisGeNET Gene-Phenotype Associations
Link: https://www.disgenet.org/browser/0/1/0/C1535964
Set type: phenotype
Association: gene-phenotype associations curated from genetic association studies
Measurement: genetic association by data aggregation from genome-wide association and other genetic association studies

Genes (15):
ACKR3, ADRA1A, ADRA2B, BRS3, CXCR6, CYP3A4, EDNRA, GPBAR1, GPR42, LPAR2, MRGPRX1, MRGPRX4, PNPLA3, SLC10A2, SSTR4
